Gene set: urinary bladder
Species: Homo sapiens
Database: Harmonizome dataset HPA Tissue Gene Expression Profiles
Description: A membranous sac in many vertebrates that serves for the temporary retention of urine and discharges by the urethra. (BRENDA Tissue and Enzyme Source Ontology, BTO_0001418)
Set type: tissue
Association: gene-tissue associations by differential expression of gene across tissues
Measurement: gene expression by RNA-seq

High expression (614):
UPK2, KRTAP5-9, RNASE10, SNX31, HTR7, HOXA1, MMP13, ALG1L1P, C9orf85, BTBD16, GALNT1, PADI3, DHRS2, UPK1A, LYPLA1, ZNF552, NTAN1, ADAM10, CLEC3A, TRPA1, ATP1A4, IL22, SPOCD1, TMC1, SKAP2,
ANKRD11, BCAT2, PIR, ERGIC2, KRT17, MANEA, ENTPD3, TACR3, HAS3, IER3, EDARADD, CYP1A1, IFNAR1, PCP4L1, COMMD3-BMI1, SPATS2, MYO3B, TMX1, ZNF320, OR13A1, METTL25, CYP24A1, CNOT6, WNT5A, ZNF30,
AHR, CCDC169-SOHLH2, ALG14, METTL8, TNFAIP2, INPP4B, IL17A, ACOXL, SGPL1, MFAP3, CCR8, ELP4, OVCA2, NMD3, CEP295, PLAT, MTCL1, KDM6B, SNCG, SLC14A1, BFAR, SMAD3, ANKRD50, SSH3, DEPDC5,
SCCPDH, USP31, STPG4, MTAP, IL26, ZNF81, ZNF561, PRCP, PRPS1L1, WASHC2A, ZNF222, ACER2, TNFRSF21, RPP21, CCSER1, CTHRC1, INTS6, SLC2A14, FSTL4, PPEF2, SSR1, USP50, LIF, MCTP1, PTGS2,
MBD5, HFE, SRPX2, LDAH, TPST1, ZNF626, MMP2, ZNF506, TANC2, PI16, TRAM1, HOMEZ, SEMA3C, PSMD5, TMEM165, SERPINB3, SPAG4, SLC30A6, ZNF562, RNF2, HPGD, PANX1, NCOA7, IKZF2, ACTC1,
IL23A, SYCE3, PFDN4, ZNF66, APOL4, FBRSL1, PTGES, SH3BGRL, UBXN2A, DRD4, P2RX1, CRYBA4, IKBIP, FAM32A, IL33, MSX2, ACTRT3, FNDC3B, UPK3A, PSMC4, SNX12, SARS1, ZNF486, IRAK2, ATG4C,
USP8, ZNF283, UBE2W, EMCN, FSBP, PSMG2, ZNF385D, STUM, CXCL1, SFRP2, CLMB, WASHC2C, BCL2L2-PABPN1, GNPDA1, TIGAR, SERPINB4, BMP3, P4HA3, HOXB1, PKIG, DKK1, OSTN, ADGRF1, OSBPL10, ZDHHC20,
SLIT3, ARHGAP1, ATP6V0E1, ZNF20, CCL3L1, LINC02694, SBSPON, ACKR3, SPTSSB, PTP4A2, DAP, LUM, PEX14, SLAMF9, ZNF812P, CCL3L3, UFL1, IL1RAPL2, TANGO6, EHD4, CPXM2, RERE, UPK1B, BPGM, UPK3B,
CCR4, COG6, CTSK, ERVV-1, NPAP1, MED31, GNL3, ZNF780A, SKI, PSCA, APOL1, ANGPT2, TMEM119, ZNF277, POLR3D, DDX43, IL13, BIRC2, SLITRK6, CROT, SLC29A3, PLA2G4A, MXRA5, EGFL6, ZNF217,
KCNH4, ZFAND3, HMGCLL1, YARS2, PM20D1, ZC3H12A, ZCCHC9, VGLL1, NSMCE2, ABCC4, CYTL1, CXCL6, PIGK, TSEN15, MR1, RAD50, OST4, BOP1, MCCC1, UGT1A6, ARL15, SELP, DNAJC1, SNAPC1, RCN1,
GPR141, NLRP2, SCUBE2, BCAS3, CCNY, IPO11, PIEZO2, GTF2A1L, TGIF1, RAB13, ERMP1, PIGB, SNX6, MRGPRX2, ABCA6, PLCD3, ZNF28, GGPS1, CDH26, SLFN5, IFNE, BDKRB2, ANXA10, PCGF1, HAPSTR1,
TPGS2, GDAP2, IL9R, TNFAIP6, HIVEP1, CXCL5, OR2AE1, CSNK1G1, MYCL, COG5, SELE, TACR1, TRIM5, PLA2G2F, UBE2Q2, GATA3, ATG5, DUOX2, EI24, LEAP2, S100A2, RPAP2, CCDC90B, TNFRSF10B, ENTPD7,
IL1RAPL1, OSTC, KRT13, TMEM127, CPXM1, IL5RA, ZNG1E, ZNF260, CCDC102B, A2M, C1QTNF3, POM121L2, IL15, CAPNS2, ERC1, IFNAR2, TOMM20L, POGK, EPCIP-AS1, RARRES1, DHRS13, ANKRD27, ADARB1, NSL1, DUSP5,
COMMD5, CSF2, YPEL5, PCP4, CDK2AP1, MPZL2, MFAP4, BRK1, ZNF654, UGT2B28, ADGRG6, TMEM117, FBLN1, GPR137B, SULF1, TMPRSS11D, TBX6, KLHDC7B, EPHA2, SAMTOR, GJB4, TMPRSS11A, ZFYVE1, PPP2R3C, RTP4,
PRDM6, CSTB, ZNF2, LRRN1, BTBD10, MRPS27, ZNF781, GRHL3, RAB10, CCNB3, YIPF5, HS6ST3, CDC42BPA, RPP38, TRIM31, ITIH5, LOX, PTGS1, LACC1, AKR1C2, DRAM1, FCHSD2, LRMDA, CYGB, SLC1A5,
NR4A3, CYSLTR1, ITGA8, RNF13, TRIQK, PDE10A, TXNL1, MMP14, TRIM6-TRIM34, FEZ1, FAM114A2, CCZ1, PLAU, SLC5A7, RSPRY1, TXNDC5, NRG1, KLHDC7A, TMEM51, LIPC, CH25H, MEAK7, TRNAU1AP, USB1, ARID2,
PPP3CA, LINC01556, LAMTOR1, COL1A1, SUSD1, HPD, ABCB11, PPARG, TBC1D2, BDKRB1, CUL1, CABYR, AP3M2, MEDAG, SNX1, MPHOSPH6, LOXL1, FBXO22, CCDC91, LXN, ABCB5, ATXN3, IL1A, SESTD1, RAB23,
FOSL1, MIS12, PPP2R5E, ZNF35, PPCDC, PPP2R2B, ADAM9, TOR1A, MTO1, DUOXA2, HRH1, MSC, PIGN, MIXL1, FGF7, CXCL8, HOXB8, RPTOR, ERI1, TPBG, SLFN12, ZSCAN5DP, USP41P, FBLN2, RBM7,
CTNS, UBE2E1, PSME3, ZDHHC13, PRSS23, POT1, CHI3L1, VPS18, CDIN1, C18ORF21, ATG10, VSTM1, SLC2A3, ASCC3, ARFIP1, MAN1A2, HPSE2, TXNRD3, PTPRU, MSANTD3, GOLT1B, GNG10, GBP2, RPP40, OR3A1,
RB1, BMP4, ENTPD1, OR52I1, PLGLB2, ERLEC1, NME1-NME2, COL1A2, HRH4, MCPH1, RPE, SERF2, NIPAL4, PTGFR, TDO2, ERI3, CYP4B1, OSM, PIGF, UBE2F, PIAS4, ACSM6, MFSD1, RAB4B-EGLN2, ADSS2,
SNAI1, RASSF3, APOL2, GRIK1-AS2, SIL1, RPP30, COL3A1, EXOSC1, SH3TC2, ST3GAL5, DTX4, SIRPD, BAG2, THEM6, NLGN4Y, SLC35F4, AKAP10, ERP27, RIPPLY3, ZNF630, ENAH, ZNF385A, TCEAL8, C3orf62, OAZ3,
TBX4, CDH8, GPC6, IL19, SHISA5, TRAPPC1, ANKRD44, SOWAHC, SLC38A9, IL6, FOXQ1, CDC42EP2, LILRA3, RHOJ, CLCA2, PHF14, FAP, FCGR3B, APC, CYP27C1, GABBR2, WNT7B, MLLT10, KYNU, LCN2,
RBPMS, BACH1, HSCB, WFDC1, TP63, SLC26A4, CC2D2B, TMC7, TMEM116, FLOT2, DPH6, TMEM69, VAMP3, MYOF, PASD1, SCARA5, TNFSF15, WFDC13, CTSH, SOS1, NFE2L2, SHH, CD248, PIGA, ALDH1A3,
SNAPC2, PLPP1, ZNF737, ADNP2, CHPF2, CEP15, DIS3, TBX18, CAPN1, CYP19A1, MAN1A1, PRICKLE3, EGR2, ZNF576, CPSF3, ZNF440, NPFFR2, PLPPR4, PSMA4, S100A11, F13A1, COL8A2, RAET1G, HS3ST1, HLCS,
TXNRD1, MS4A6E, KCNS2, ZFP64, FOXP3, ST3GAL1, OLA1, ZNF100, RAB31, CSMD2, EEIG2, SLC19A1, BDNF, ZRANB3

Low expression (253):
CCER2, MSANTD1, SAXO2, CIMIP2A, DYNLT4, PAM16, SATL1, TMEM151B, SERPINC1, GALNT8, CATSPERQ, LEFTY1, RPP38-DT, CDH15, ADAT3, GNG5B, GSTM1, TMPRSS9, AMY1C, C1QTNF12, VWA3A, SNRPA1, MTCP1, CFAP161, HEATR4,
DCDC2B, C16orf96, GNG3, HEPN1, UFSP1, C14orf39, FAM106A, RHCE, MAP7D2, TRIM54, SPMIP6, RSPH10B, FAM27D1, PPM1E, TDRD9, CYP17A1, TMEM52, SELENOH, DCST1, ARPP21, RPL9, MAP1LC3A, MZT2B, ASIC3, SCTR,
CA14, TMC3, C15orf61, TEX56P, DEUP1, KCNK15, CHST5, CEACAM19, PNLDC1, MKRN3, ST7-OT4, DRICH1, RSPH10B2, SPART-AS1, MYL11, TUBA3D, PDZD9, NPPC, TAS2R4, TRDN, RAPSN, PLA2G1B, MEIOB, EFHB, CALY,
CASP16P, CALB1, F11, CDH22, RNF208, DYNLT2, SCGB2B2, HGFAC, GPC5, NXPE2, ADAMTS17, SH2D6, CHRM4, ACR, GGN, HCRTR1, MASP2, ODAD3, IRX6, SELENOO, MZT2A, PCSK1N, LRRC19, CCDC85B, TMEM151A,
ATP6AP1L, CIDEA, SLC45A2, SLC5A2, NICOL1, TAS2R10, SPMIP3, UQCR11, H2BC26, CIMIP5, SLX9, PEX39, WEE2, H2AB3, RHOXF1, DCXR, FTCD, CLDN20, ZSWIM9, GLYATL1, ERICH6B, SLC35G5, GABARAPL3, TAPT1, LINC01554,
DNAI1, MYH7B, FOXC2, TMED6, FBXL15, MUC6, ST20, SLC51A, TAC4, GP2, MRPL52, SLFN14, SLC25A34, TVP23C-CDRT4, NPY, SLC22A1, TSPEAR-AS2, DCAF8, SLC26A1, HTR4, FGL1, LPO, CCDC183, CYP3A43, AGBL4,
HAPLN2, LINC01590, ASPDH, KRTAP5-2, ZNHIT2, PTPRT, CAMK2B, AMY1A, LINC01545, IBA57-DT, TEX29, OVCH1, CRYBB3, C7orf57, CYP2D6, ACMSD, DDX25, GLYAT, PPIAL4A, ASCL5, AZU1, TMEM160, OPN1SW, SART1, TOMM7,
CACNA2D2, CELA3A, GAL, PON1, DNAJB7, CLDN24, GUCA2A, RETREG1, MIF, FAM153CP, SCX, CEBPA, SCGB1D2, SLC25A48, GABRB1, P2RY11, NMNAT3, CRB1, C1QTNF1-AS1, UMODL1-AS1, PLD5, CCDC116, CELA2B, PPIAL4C, BAIAP2L2,
TSGA10, DDT, SPATA46, TMEM213, CLDN2, PEX5L, C6orf58, RBM12B-AS1, POU1F1, CD164L2, CCR10, NACA2, H2AC7, PLAC8L1, LINC01118, PRSS42P, NKAIN4, MAN2A2, RASL10A, BLOC1S5-TXNDC5, ACSBG2, NMRK2, PLAAT1, IBA57, NDUFV1-DT,
DLEU2L, LRRC36, CDHR2, MAPK8IP2, KIF6, GPR45, ZNF556, ASCL4, RGPD2, CCK, STX1B, FAM229A, PGC, HBG1, TF, COL11A2, NOG, NAA60, C1QTNF4, ANGPTL8, AMY2B, PCDHA13, FAM194C, PDE6A, ZFP57,
AMY2A, SAPCD1, SYCE1L
